PRP19 (Saccharomyces cerevisiae): relations recorded in curated interaction databases

PRP19 interacts with AAR2 (IntAct) [PMID 16429126]; BUD13 (IntAct/BioGRID) [PMID 11884590]; BUD31 (IntAct/BioGRID) [PMID 11804584, 11884590, 15303280, 16429126]; CCR4 (BioGRID) [PMID 29158339]; CCT4 (IntAct) [PMID 19536198]; CCT8 (IntAct) [PMID 19536198]; CDC40 (IntAct/BioGRID) [PMID 11884590, 14759368, 16429126, 18719252, 21386897]; CWC15 (IntAct/BioGRID) [PMID 11884590]; CWC22 (IntAct/BioGRID) [PMID 11884590, 16429126, 16554755]; CWC25 (IntAct/BioGRID) [PMID 11884590, 14690591]; CWC27 (IntAct) [PMID 11884590]; ECM2 (IntAct/BioGRID) [PMID 11804584, 11805826, 11884590, 16429126]; IMD2 (BioGRID) [PMID 11804584]; IMD3 (BioGRID) [PMID 11804584]; IMD4 (BioGRID) [PMID 11804584]; ISY1 (IntAct/BioGRID) [PMID 10318896, 11018040, 11804584, 11842115, 11884590, 16357217 and 5 more]; LSM1 (IntAct/BioGRID) [PMID 11804584, 16429126]; LSM2 (IntAct/BioGRID) [PMID 11804584, 16429126]; LSM3 (BioGRID) [PMID 11804584]; LSM4 (IntAct/BioGRID) [PMID 11804584, 16429126]; LSM5 (IntAct) [PMID 16429126]; LSM6 (IntAct/BioGRID) [PMID 11804584, 16429126]; LSM7 (IntAct/BioGRID) [PMID 11804584, 16429126]; LSM8 (BioGRID) [PMID 11804584]; MSL1 (IntAct/BioGRID) [PMID 11804584, 11884590, 16429126].
PRP19 interacts with RPS12 (BioGRID) [PMID 11804584]; RPS13 (BioGRID) [PMID 11804584]; RPS2 (BioGRID) [PMID 11804584]; RPS20 (BioGRID) [PMID 11804584]; RPS3 (BioGRID) [PMID 11804584]; RPS5 (BioGRID) [PMID 11804584]; SLU7 (IntAct/BioGRID) [PMID 11884590]; SNU13 (BioGRID) [PMID 11804584]; SPP2 (IntAct/BioGRID) [PMID 11884590, 25561498]; SSA1 (IntAct/BioGRID) [PMID 11804584, 16429126, 19536198]; SSA2 (IntAct) [PMID 19536198]; SYF2 (IntAct/BioGRID) [PMID 11804584, 11842115, 11884590, 16357217, 19617314, 20956557]; UBA3 (IntAct/BioGRID) [PMID 21386897]; USB1 (IntAct/BioGRID) [PMID 14690591, 16429126, 16554755, 18719252]; XRN1 (BioGRID) [PMID 11804584].
PRP19 is in a complex with BUD13 (IntAct) [PMID 14681455, 23742842]; BUD31 (IntAct) [PMID 14681455, 23742842]; CDC40 (IntAct) [PMID 14681455, 23742842]; CWC15 (IntAct) [PMID 14681455, 23742842]; CWC22 (IntAct) [PMID 14681455, 23742842]; CWC25 (IntAct) [PMID 14681455, 23742842]; CWC27 (IntAct) [PMID 14681455, 23742842]; ECM2 (IntAct) [PMID 14681455, 23742842]; ISY1 (IntAct) [PMID 14681455, 23742842]; MSL1 (IntAct) [PMID 14681455, 23742842]; SLU7 (IntAct) [PMID 14681455, 23742842]; SPP2 (IntAct) [PMID 14681455, 23742842]; SYF2 (IntAct) [PMID 14681455, 23742842].